Organism: Macaca mulatta
Source: Gene Ontology annotations
Aspect: biological process
Evidence codes: IBA biological aspect of ancestor; IEA electronic annotation

Genes annotated directly (1):
- MCUR1: involved in, IBA; IEA

Genes annotated directly: involved in, IEA (6):
MICU1 SLC25A23 MCU ATP2A1 RAP1GDS1 TGM2

GO term: positive regulation of mitochondrial calcium ion concentration
Any process that increases the concentration of calcium ions in mitochondria.
Identifier: GO:0051561
Synonyms: elevation of calcium ion concentration in mitochondria; elevation of calcium ion concentration in mitochondrion; elevation of mitochondrial calcium ion concentration; mitochondrial calcium ion concentration elevation
Parent terms: is a mitochondrial calcium ion homeostasis
